cysteine synthase activity
Dictyostelium discoideum, Gene Ontology annotations

Catalysis of the reaction: O3-acetyl-L-serine + hydrogen sulfide = L-cysteine + acetate.

Identifier: GO:0004124
Synonyms: cysteine synthase activity, acting on O-acetyl-L-serine
Parent terms: is a transferase activity, transferring alkyl or aryl (other than methyl) groups
Aspect: molecular function
Evidence codes: IBA biological aspect of ancestor; IEA electronic annotation; ISS sequence or structural similarity

Genes annotated directly (2):
- cysK (cysteine synthase): enables, IEA; ISS
- DDB_G0282867 (hypothetical protein): enables, IBA
